Organism: Homo sapiens
Source: Harmonizome
curated annotations of genes with biological processes

inosine metabolic process: ADA, ADA2, MAPDA, PPY, XDH
  The chemical reactions and pathways involving inosine, hypoxanthine riboside, a nucleoside found free but not in combination in nucleic acids except in the anticodons of some tRNAs. (Gene Ontology, GO_0046102)
maintenance of rDNA: RMI2
GDP metabolic process: ENTPD4, NUDT18
  The chemical reactions and pathways involving GDP, guanosine 5'-diphosphate. (Gene Ontology, GO_0046710)
L-alanine metabolic process: AGXT, GPT2
  The chemical reactions and pathways involving L-alanine, the L-enantiomer of 2-aminopropanoic acid, i.e. (2S)-2-aminopropanoic acid. (Gene Ontology, GO_0042851)
regulation of cardiolipin metabolic process: DNAJC19, PHB2, SPATA18
  Any process that modulates the frequency, rate or extent of cardiolipin metabolic process. (Gene Ontology, GO_1900208)
GABAergic neuron differentiation: ASCL1, INHBA, SHANK3, ZSWIM6
  The process in which a neuroblast acquires the specialized structural and functional features of a GABAergic neuron. (Gene Ontology, GO_0097154)
response to rapamycin: AKT1, GOLPH3, LARP1
regulation of immunoglobulin mediated immune response: CD226, IL10, IL4, NECTIN2, SUPT6H, TNFSF4
  Any process that modulates the frequency, rate, or extent of an immunoglobulin mediated immune response. (Gene Ontology, GO_0002889)
glycine receptor clustering: GPHN
  The receptor clustering process in which glycine receptors are localized to distinct domains in the cell membrane. (Gene Ontology, GO_0072579)
hydrocarbon catabolic process: CYP2F1
regulation of sebum secreting cell proliferation: GATA6
lipopolysaccharide metabolic process: AOAH
  The chemical reactions and pathways involving lipopolysaccharides, any of a group of related, structurally complex components of the outer membrane of Gram-negative bacteria. Lipopolysaccharides consist three covalently linked regions, lipid A, core oligosaccharide, and an O side chain. Lipid A is responsible for the toxicity of the lipopolysaccharide. (Gene Ontology, GO_0008653)
forebrain astrocyte development: NF1
  The process aimed at the progression of an astrocyte that resides in the forebrain, from initial commitment of the cell to its fate, to the fully functional differentiated cell. An astrocyte is the most abundant type of glial cell. Astrocytes provide support for neurons and regulate the environment in which they function. (Gene Ontology, GO_0021897)
peptidyl-glutamic acid carboxylation: VKORC1, VKORC1L1
  The gamma-carboxylation of peptidyl-glutamic acid; catalyzed by the vitamin K dependent gamma-glutamyl carboxylase. (Gene Ontology, GO_0017187)
response to dexamethasone: MINDY4, NR3C1, PCK1, PCK2
  Any process that results in a change in state or activity of a cell or an organism (in terms of movement, secretion, enzyme production, gene expression, etc.) as a result of a dexamethasone stimulus. (Gene Ontology, GO_0071548)
AMP catabolic process: AMPD3, NT5C1A, NT5E, XDH
  The chemical reactions and pathways resulting in the breakdown of AMP, adenosine monophosphate. (Gene Ontology, GO_0006196)
transepithelial chloride transport: BEST1, CLCN7, CLCNKB, OSTM1, SLC12A2, SLC26A6
  The directed movement of chloride ions from one side of an epithelium to the other. (Gene Ontology, GO_0030321)
mitochondrial depolarization: ABL1, ATP5IF1, CDKN2A
  The process in which the membrane potential of the mitochondria changes in the depolarizing direction from the resting potential, from negative to positive. (Gene Ontology, GO_0051882)
halogenated hydrocarbon metabolic process: CYP2E1
  The chemical reactions and pathways involving halogenated hydrocarbons, any hydrocarbon with one or more halogen atoms attached to it. Halogens include fluorine, chlorine, bromine and iodine. (Gene Ontology, GO_0042197)
lipid ubiquitination: RNF213
regulation of cardiac muscle tissue development: FGF3, FGF8
  Any process that modulates the frequency, rate or extent of cardiac muscle tissue development. (Gene Ontology, GO_0055024)
acetyl-CoA catabolic process: NUDT7, NUDT8, SOAT1
  The chemical reactions and pathways resulting in the breakdown of acetyl-CoA, a derivative of coenzyme A in which the sulfhydryl group is acetylated. (Gene Ontology, GO_0046356)
positive regulation of glutamine transport: SLC38A1
negative regulation of exit from mitosis: RGCC
  Any process involved in the inhibition of progression from anaphase/telophase (high mitotic CDK activity) to G1 (low mitotic CDK activity). (Gene Ontology, GO_0001100)
retrograde axonal protein transport: METAP1, MPP2
positive regulation of cardiolipin metabolic process: SPATA18
  Any process that activates or increases the frequency, rate or extent of cardiolipin metabolic process. (Gene Ontology, GO_1900210)
protein-pyridoxal-5-phosphate linkage: VSIG2
  The formation of a linkage between a protein amino acid and pyridoxal-5-phosphate. (Gene Ontology, GO_0018352)
negative regulation of amine catabolic process: ATP2B4
MHC class II biosynthetic process: SLC11A1
  The chemical reactions and pathways resulting in the formation of major histocompatibility protein class II. (Gene Ontology, GO_0045342)
regulation of iron-sulfur cluster assembly: ABCB7

Collection: GO Biological Process Annotations 2025
